Organism: Homo sapiens
Source: Enrichr library lncHUB lncRNA Co-Expression
Set type: genes whose expression correlates most with the named gene across public RNA-seq samples
Resource: https://amp.pharm.mssm.edu/lnchub/

Genes (100):
- ABHD1 (abhydrolase domain containing 1)
- AGBL5 (AGBL carboxypeptidase 5)
- ARL6IP4 (ARF like GTPase 6 interacting protein 4)
- ATP5F1D (ATP synthase F1 subunit delta)
- ATP5MJ (ATP synthase membrane subunit j)
- ATP5MK (ATP synthase membrane subunit k)
- AURKAIP1 (aurora kinase A interacting protein 1)
- BANF1 (barrier to autointegration nuclear assembly factor 1)
- BBLN (bublin coiled coil protein)
- BLOC1S1 (biogenesis of lysosomal organelles complex 1 subunit 1)
- C15orf61 (chromosome 15 open reading frame 61)
- C19orf53 (chromosome 19 open reading frame 53)
- C19orf81 (chromosome 19 open reading frame 81)
- C1orf50 (chromosome 1 open reading frame 50)
- CAMTA1 (calmodulin binding transcription activator 1)
- CATSPERH (catsper channel auxiliary subunit eta)
- CCDC142 (coiled-coil domain containing 142)
- CCDC73 (coiled-coil domain containing 73)
- CCDC85B (coiled-coil domain containing 85B)
- CHCHD5 (coiled-coil-helix-coiled-coil-helix domain containing 5)
- COX5B (cytochrome c oxidase subunit 5B)
- CTU1 (cytosolic thiouridylase subunit 1)
- CUTA (cutA divalent cation tolerance homolog)
- DGUOK (deoxyguanosine kinase)
- DNAJC30 (DnaJ heat shock protein family (Hsp40) member C30)
- DPM3 (dolichyl-phosphate mannosyltransferase subunit 3, regulatory)
- ELOB (elongin B)
- EMC6 (ER membrane protein complex subunit 6)
- EMC9 (ER membrane protein complex subunit 9)
- FAU (FAU ubiquitin like and ribosomal protein S30 fusion)
- FBXL15 (F-box and leucine rich repeat protein 15)
- FDX2 (ferredoxin 2)
- FIBP (FGF1 intracellular binding protein)
- FMC1 (formation of mitochondrial complex V assembly factor 1)
- GADD45GIP1 (GADD45G interacting protein 1)
- HIGD2A (HIG1 hypoxia inducible domain family member 2A)
- HIKESHI (heat shock protein nuclear import factor hikeshi)
- HOXD3 (homeobox D3)
- IFI27L1 (interferon alpha inducible protein 27 like 1)
- LIN37 (lin-37 DREAM MuvB core complex component)
- METTL26 (methyltransferase like 26)
- MRPL23 (mitochondrial ribosomal protein L23)
- MRPL34 (mitochondrial ribosomal protein L34)
- MRPL53 (mitochondrial ribosomal protein L53)
- MXD3 (MAX dimerization protein 3)
- MYG1 (MYG1 exonuclease)
- NAA38 (N-alpha-acetyltransferase 38, NatC auxiliary subunit)
- NDUFA1 (NADH:ubiquinone oxidoreductase subunit A1)
- NDUFA11 (NADH:ubiquinone oxidoreductase subunit A11)
- NDUFA13 (NADH:ubiquinone oxidoreductase subunit A13)
- NDUFA2 (NADH:ubiquinone oxidoreductase subunit A2)
- NDUFA3 (NADH:ubiquinone oxidoreductase subunit A3)
- NDUFA7 (NADH:ubiquinone oxidoreductase subunit A7)
- NDUFAF3 (NADH:ubiquinone oxidoreductase complex assembly factor 3)
- NDUFB1 (NADH:ubiquinone oxidoreductase subunit B1)
- NDUFB11 (NADH:ubiquinone oxidoreductase subunit B11)
- NDUFB7 (NADH:ubiquinone oxidoreductase subunit B7)
- NDUFS8 (NADH:ubiquinone oxidoreductase core subunit S8)
- NHP2 (NHP2 ribonucleoprotein)
- NICOL1 (NELL2 interacting cell ontogeny regulator 1)
- OST4 (oligosaccharyltransferase complex subunit 4, non-catalytic)
- PAM16 (presequence translocase associated motor 16)
- PCGF1 (polycomb group ring finger 1)
- PET100 (PET100 cytochrome c oxidase chaperone)
- PGLS (6-phosphogluconolactonase)
- PHPT1 (phosphohistidine phosphatase 1)
- POLR2I (RNA polymerase II subunit I)
- POLR2J (RNA polymerase II subunit J)
- PPP1R35 (protein phosphatase 1 regulatory subunit 35)
- PRR7 (proline rich 7, synaptic)
- PTRHD1 (peptidyl-tRNA hydrolase domain containing 1)
- RNASEK (ribonuclease K)
- RNASEK-C17orf49 (RNASEK-C17orf49 readthrough)
- RNF25 (ring finger protein 25)
- RPL26L1 (ribosomal protein L26 like 1)
- RPL28 (ribosomal protein L28)
- RPL32 (ribosomal protein L32)
- RPS28 (ribosomal protein S28)
- SCAND1 (SCAN domain containing 1)
- SMIM26 (small integral membrane protein 26)
- TCEA2 (transcription elongation factor A2)
- TIMM8B (translocase of inner mitochondrial membrane 8 homolog B)
- TMA7 (translation machinery associated 7 homolog)
- TMEM160 (transmembrane protein 160)
- TMEM223 (transmembrane protein 223)
- TRAPPC5 (trafficking protein particle complex subunit 5)
- TRIR (telomerase RNA component interacting RNase)
- TZMP1 (transition zone microprotein 1)
- UBE2M (ubiquitin conjugating enzyme E2 M)
- UBL5 (ubiquitin like 5)
- UQCC5 (ubiquinol-cytochrome c reductase complex assembly factor 5)
- UQCC6 (ubiquinol-cytochrome c reductase complex assembly factor 6)
- UXT (ubiquitously expressed prefoldin like chaperone)
- WDR83 (WD repeat domain 83)
- WDR83OS (WD repeat domain 83 opposite strand)
- ZFPL1 (zinc finger protein like 1)
- ZNF414 (zinc finger protein 414)
- ZNF580 (zinc finger protein 580)
- ZNF837 (zinc finger protein 837)
- ZNHIT2 (zinc finger HIT-type containing 2)

Gene list: CAMTA1-IT1
